UXT
Homo sapiens, miEAA, miRTarBase mature

microRNAs (4):
hsa-miR-149-5p, hsa-miR-16-5p, hsa-miR-26b-5p, hsa-miR-30c-5p
